Organism: Homo sapiens
Source: Probes & Drugs

Targets (4):
- IKBKB (inhibitor of nuclear factor kappa B kinase subunit beta): biochemical pActivity 7.4; cellular pActivity 6.96
- AURKAIP1 (aurora kinase A interacting protein 1): biochemical pActivity 5.1
- CHUK (component of inhibitor of nuclear factor kappa B kinase complex): biochemical pActivity 5.5
- AURKB (aurora kinase B): biochemical pActivity 5.8

Compound: CHEMBL520308
